Disorders of bilirubin excretion
Homo sapiens, Enrichr library PheWeb 2019

Set type: genes mapped to variants associated with a trait
Resource: http://pheweb.sph.umich.edu/

Genes (21):
CAP2, CFAP210, COL18A1, ECE1, EIF4G3, NCOR2, PDE7A, PIK3C3, PRXL2A, SH3BGRL2, SPTLC3, SRC, UGT1A1, UGT1A10, UGT1A3, UGT1A4, UGT1A5, UGT1A6, UGT1A7, UGT1A8, UGT1A9
